# PE(20:5(5Z,8Z,11Z,14Z,17Z)/18:1(11Z))

Organism: Homo sapiens
Source: Harmonizome dataset HMDB Metabolites of Enzymes
Set type: metabolite
Association: protein-metabolite associations by manual literature curation
Measurement: association by literature curation

Genes (42):
- PLA2G1B (phospholipase A2 group IB)
- ATP8B2 (ATPase phospholipid transporting 8B2)
- PLA2G4B (phospholipase A2 group IVB)
- PEBP1 (phosphatidylethanolamine binding protein 1)
- PLSCR3 (phospholipid scramblase 3)
- ATP10B (ATPase phospholipid transporting 10B (putative))
- PEMT (phosphatidylethanolamine N-methyltransferase)
- PLTP (phospholipid transfer protein)
- PLA2G3 (phospholipase A2 group III)
- ATP11B (ATPase phospholipid transporting 11B (putative))
- PLA2G2E (phospholipase A2 group IIE)
- ATP11C (ATPase phospholipid transporting 11C (ATP11C blood group))
- PLA2G6 (phospholipase A2 group VI)
- PISD (phosphatidylserine decarboxylase)
- PLA2G5 (phospholipase A2 group V)
- SELENOI (selenoprotein I)
- ATP8B1 (ATPase phospholipid transporting 8B1)
- ATP8A1 (ATPase phospholipid transporting 8A1)
- ATP10A (ATPase phospholipid transporting 10A (putative))
- PLSCR1 (phospholipid scramblase 1)
- PLA2G2F (phospholipase A2 group IIF)
- ATP11A (ATPase phospholipid transporting 11A)
- PLA2G10 (phospholipase A2 group X)
- PLA2G4A (phospholipase A2 group IVA)
- PLSCR2 (phospholipid scramblase 2)
- ABHD4 (abhydrolase domain containing 4, N-acyl phospholipase B)
- PLD2 (phospholipase D2)
- ATP8B3 (ATPase phospholipid transporting 8B3)
- ATP8A2 (ATPase phospholipid transporting 8A2)
- CEPT1 (choline/ethanolamine phosphotransferase 1)
- PLSCR4 (phospholipid scramblase 4)
- PLA2G2D (phospholipase A2 group IID)
- PEBP4 (phosphatidylethanolamine binding protein 4)
- NAPEPLD (N-acyl phosphatidylethanolamine phospholipase D)
- PLA2G12B (phospholipase A2 group XIIB)
- ATP9A (ATPase phospholipid transporting 9A)
- PLD3 (phospholipase D family member 3)
- PLD1 (phospholipase D1)
- PLSCR5 (phospholipid scramblase family member 5)
- ATP8B4 (ATPase phospholipid transporting 8B4 (putative))
- ATP10D (ATPase phospholipid transporting 10D (putative))
- PLD4 (phospholipase D family member 4)

Link: http://www.hmdb.ca/metabolites/HMDB09454
